# Erythropoietic Protoporphyria, X-Linked Dominant

Organism: Homo sapiens
Source: Rat Genome Database disease ontology annotations
Evidence codes: IAGP association of genotype and phenotype

Genes annotated directly (1):
- ALAS2 (5'-aminolevulinate synthase 2): IAGP from ClinVar; IAGP from OMIM; IAGP from ClinVar PMID:16446107; 3 more | disease progression, IAGP PMID:18760763

Identifier: DOID:9008396
Synonyms: ERYTHROHEPATIC PROTOPORPHYRIA, X-LINKED; XLDPP; XLDPT; XLEPP; X-LINKED ERYTHROPOIETIC PROTOPORPHYRIA
Parent terms: is a X-linked dominant disease; is a erythropoietic protoporphyria
